# luteinizing

Organism: Homo sapiens
Source: Harmonizome dataset GeneRIF Biological Term Annotations
Set type: biological term
Association: gene-biological term associations from literature-supported statements describing functions of genes
Measurement: association by literature curation

Genes (29):
AMH, AMHR2, APP, AR, BMP6, BMP7, CGB3, CXCL12, DGKZ, FOXO1, FSHB, GDF3, GH1, GNRHR, IGF1, INSL3, ITGA4, LHB, LHCGR, LRP5, MVK, NCAM1, NR4A1, PHB1, PIK3CG,
PRKCZ, RBL1, SOX9, SP1
